Organism: Gallus gallus
Source: Gene Ontology annotations
Aspect: molecular function
Evidence codes: IBA biological aspect of ancestor; IEA electronic annotation

Genes annotated directly (2):
- GALK1: enables, IEA; IBA
- GALK2: enables, IEA; IBA

GO term: galactokinase activity
Catalysis of the reaction: D-galactose + ATP = alpha-D-galactose 1-phosphate + ADP + 2 H+.
Identifier: GO:0004335
Parent terms: is a phosphotransferase activity, alcohol group as acceptor; is a carbohydrate kinase activity
